Set: PMC6691693 F2
Species: Homo sapiens
Database: Enrichr library PFOCR Pathways 2023
Study: PMC6691693
Set type: genes read from a pathway figure of a published paper
Resource: https://pfocr.wikipathways.org/

Genes (20):
- PCNA (proliferating cell nuclear antigen)
- CDK2 (cyclin dependent kinase 2)
- SMAD4 (SMAD family member 4)
- ORC2 (origin recognition complex subunit 2)
- CDK7 (cyclin dependent kinase 7)
- ORC3 (origin recognition complex subunit 3)
- CDK6 (cyclin dependent kinase 6)
- CDC25A (cell division cycle 25A)
- ORC6 (origin recognition complex subunit 6)
- CDC20 (cell division cycle 20)
- SMC3 (structural maintenance of chromosomes 3)
- RAD21 (RAD21 cohesin complex component)
- CDK4 (cyclin dependent kinase 4)
- SKP2 (S-phase kinase associated protein 2)
- E2F1 (E2F transcription factor 1)
- CDC45 (cell division cycle 45)
- BUB3 (BUB3 mitotic checkpoint protein)
- DBF4 (DBF4-CDC7 kinase regulatory subunit)
- MDM2 (MDM2 proto-oncogene)
- E2F4 (E2F transcription factor 4)
